PMC6117931-12864 2018 5033 MOESM3 ESM.xlsx-Fay Thermoneutral LPS-Gene Symbol IRF6
Homo sapiens, Enrichr library Rummagene transcription factors

Study: PMC6117931
Set type: gene sets mined from supplementary tables of open-access papers
Resource: https://rummagene.com/

Genes (328):
TMOD2, PDE3A, ABI3BP, CDO1, CEBPD, TRIM67, TMEM278, DRD1, JAKMIP3, CAVIN1, CCN1, EGFLAM, DGKG, CAV1, TNC, BMP4, RAB40B, COL1A1, BTNL2, SLC18A2, PDE4B, ITGA8, CMBL, RAB40A, SLC35F1,
LRRC32, GDF2, GADD45G, MYLK, FIBIN, NID1, SLC22A3, PLAAT1, NDRG1, TTPA, LSMEM1, RUSC2, RASD1, LOXL4, S100B, AMHR2, SNCB, POPDC2, PRKG1, TNS1, HEPACAM, PAPSS2, LMO3, TNFSF4, P4HA3,
RND3, SORBS1, FRMPD3, NFIL3, SPP1, KIF1A, DUSP1, ELAVL4, MAFF, MSMP, MFAP3L, NMNAT2, PLCXD3, SOCS3, TRABD2B, NEFL, SYT12, CDH4, RGS5, TPM2, IFITM5, TENM4, CDH13, COL11A1, COL2A1,
MAT1A, SGK1, ATP1B4, CCDC3, PHLDA1, STMN3, F2RL3, CRISPLD2, EDN1, CAMK4, MMP1, NR4A3, VAT1L, PLAC9, SNCA, KCNE4, CHRFAM7A, SLIT3, KLF9, TTLL7, NLGN4Y, KCNK4, DES, EHD2, EML1,
NR4A1, MMD2, ACOD1, JUN, PGBD5, JDP2, ANK2, PLEK2, KRT23, ARHGEF4, SORBS2, EDN2, ASIC1, CSRP1, CLDN5, ACTG2, RGS2, RASL11B, SEMA3C, ADAMTS20, MXRA7, CCDC141, IL11RA, GAP43, SPOCK1,
LIMS2, LMO1, SORCS2, LHFPL5, G0S2, CALD1, CPEB2, COL1A2, TNIP2, CKB, FBN1, MYL9, KLF4, COL4A6, HLF, LINGO1, REEP1, RASL12, FOSL2, WFDC1, WSCD1, HDC, ANGPTL4, NLGN4X, MGP,
TRIB1, ACTA2, PARM1, SPEG, NSG2, CCKAR, SPRY1, NID2, PHLDA2, TNNC2, PDLIM7, SOX7, ATF3, CHRDL2, ABCA8, OLFM1, SYN2, SLC38A4, CHRNA7, UNC80, CFL2, ADGB, DCLK1, NOBOX, FMOD,
FOXO6, DBH, HSPA2, DUSP8, AOC3, SCN2B, JAM3, CYP3A5, ARL4A, SSPN, PCBP3, TEAD4, S100A9, ADIPOQ, KLHDC8A, NR4A2, GJB1, NCS1, DTNA, CRTAC1, FOXF1, GNAO1, RASGRF2, UTS2B, RAB40AL,
NOCT, PTPRZ1, APOBEC2, KRT20, KLF15, CREM, MPZ, BAG3, SLIT1, COL6A3, NMUR1, ASB2, LEPR, CACNB2, VCL, ADAMTS4, HHATL, G6PC1, OGDHL, ARRDC3, GJA5, MT3, PMP22, DDC, FAM20A,
C7, KCNMA1, RHOB, MMP27, EGR1, DNER, ENO2, DYNC1I1, DRP2, AGRN, VWA1, GREM2, FOS, RTN1, GLUL, FAIM2, KIF5A, GBE1, PLCL1, MATN3, KCNJ8, NPTX1, PAPPA2, RGS4, NACC2,
ADAMTS19, CADPS, FOXO3, NEXN, CD9, ELN, RBPMS2, PLP1, APOLD1, MAB21L2, GSN, SYBU, CHGA, MUSTN1, NACAD, DPEP2, TUBB3, RIMS1, TACR2, CACNA1E, TNFAIP6, RRAD, ADAMTS1, GRIN2A, B3GALT2,
CTNNA2, CORO6, TUB, PPP1R12B, PIM3, DNAJB5, CCN2, NKX3-2, NECAB2, COL28A1, STARD13, LAMA2, COL3A1, TRPV2, PRSS35, TMEM200A, COL4A5, RELN, MAP6, CHAC1, TMEM52, HSPB1, SMTN, CTXN1, HSPB9,
DUSP26, EMP1, SPARC, TULP1, SNCG, PDK4, SIK1, PYGB, HSPB8, RAB26, RIMS3, RPRML, RAI2, TAFA3, AQP4, TPM1, P2RX1, ADAMTS15, ADRA1B, KCNF1, CHRNA3, THBS1, BBOX1, FKBP5, ARHGAP36,
NEFH, AREG, ALOX5
